lytic vacuole
Caenorhabditis elegans, Gene Ontology annotations

A vacuole that is maintained at an acidic pH and which contains degradative enzymes, including a wide variety of acid hydrolases.

Identifier: GO:0000323
Parent terms: is a vacuole
Child terms with annotated genes: lysosome (162); lytic vacuole membrane (79)
Aspect: cellular component
Evidence codes: IBA biological aspect of ancestor

Genes annotated directly (2):
- T23G11.7 (HAUS6_N domain-containing protein;Vacuolar protein sorting-associated protein VTA1 homolog): is active in, IBA
- Y34B4A.2 (UV radiation resistance-associated gene protein-like): is active in, IBA

Further genes annotated to more specific terms (162):
lmp-1 raga-1 lipl-3 aagr-3 cpl-1 eak-7 F32H5.1 cpr-2 ZK1073.2 pcp-1 asp-2 hrg-4 ctns-1 F13H10.3 hrg-5 hrg-7 Y40H7A.11 Y65B4A.2 C05E11.3 pipp-4P asp-8 epg-5 asp-18 ragc-1 cln-3.2
blos-9 imp-1 C49A1.10 T28C12.1 C33G3.4 C30F12.3 exl-1 Y37D8A.2 kcmf-1 F14D7.6 sam-4 mfsd-8.5 aagr-1 cpr-6 asp-12 B0348.2 asp-7 lipl-4 rab-7 Y37D8A.26 asp-14 C29E4.10 asp-13 Y41C4A.11 ncr-1
lmp-2 asp-5 srsx-34 Y37D8A.6 laat-1 mfsd-8.2 marc-5 F11G11.5 haf-9 slc-17.1 blos-8 C08E8.1 cpr-5 hex-1 B0348.1 W07B8.4 C08A9.3 Y55D5A.3 asah-1 nuc-1 C25E10.5 asp-17 C25E10.4 lmtr-5 F52F10.2
asp-1 spp-10 aman-1 gba-1 vps-16 F21F3.6 mfsd-8.3 bgal-1 cpr-4 vha-13 vps-39 R04B3.2 asm-1 C30E1.4 hpo-27 asah-2 arl-8 R12C12.6 Y71F9AL.10 F16F9.1 vps-41 chup-1 pkhm-2 Y22D7AL.15 vps-33.1
cdr-4 hrg-6 asm-2 latd-1 cup-16 asm-3 asp-16 bus-6 rnst-2 mfsd-8.4 asp-6 pcp-5 cima-1 aagr-2 Y87G2A.19 asp-3 gba-2 lgg-1 npp-18 asp-19 F58G11.4 mel-26 lipl-2 F36G3.3 sid-1
vha-16 nprl-3 cpr-9 rab-30 asp-9 vps-11 ril-2 mfsd-8.1 vps-33.2 lbp-8 npp-20 Y87G2A.18 asp-15 vps-18 T28C12.2 cln-3.1 cpr-1 gba-3 haf-4 marc-4 ilys-3 W01B6.3 adm-2 asp-4 hrg-1
W03C9.6 lgmn-1 Y37D8A.8 cpr-3 cdr-1 lipl-5 gba-4 ppt-1 lipl-1 exc-4 flcn-1 arc-1
